Relations of Homo sapiens GORASP1 in curated interaction databases, through Pathway Commons

GORASP1 interacts with AASDH (IntAct/BioGRID) [PMID 28514442, 33961781]; ACBD3 (BioGRID) [PMID 34079125]; AGPS (IntAct/BioGRID) [PMID 25416956, 31515488, 32296183]; ALDH1A3 (IntAct/BioGRID) [PMID 28514442, 33961781]; ALDH3A2 (BioGRID) [PMID 34079125]; APEX1 (BioGRID) [PMID 28986522]; ARL13B (BioGRID) [PMID 34079125]; ATP6V1B2 (BioGRID) [PMID 34079125]; BLZF1 (IntAct/BioGRID) [PMID 28514442, 33961781]; CASP3 (BioGRID/HPRD) [PMID 11815631]; CASP7 (HPRD) [PMID 11815631]; CCNB1 (HPRD) [PMID 12839990]; CCNJ (IntAct/BioGRID) [PMID 28514442, 33961781]; CDK1 (BioGRID/HPRD) [PMID 12839990, 15678101]; CDK2 (IntAct/BioGRID) [PMID 26186194, 28514442, 33961781]; CDKAL1 (BioGRID) [PMID 34079125]; CENPL (IntAct/BioGRID) [PMID 28514442]; CENPN (IntAct/BioGRID) [PMID 28514442, 33961781]; CLASP2 (IntAct/BioGRID) [PMID 28514442, 33961781]; CLCN7 (BioGRID) [PMID 34079125]; CLIP1 (IntAct/BioGRID) [PMID 28514442, 33961781]; COG1 (BioGRID) [PMID 34079125]; DGCR2 (BioGRID) [PMID 33961781]; DKK3 (IntAct/BioGRID) [PMID 28514442, 33961781]; DMAP1 (BioGRID) [PMID 33961781].
GORASP1 interacts with DOCK11 (IntAct/BioGRID) [PMID 28514442, 33961781]; EGLN3 (BioGRID) [PMID 26972000]; ESR2 (IntAct/BioGRID) [PMID 25604459, 29509190]; FAM219A (IntAct/BioGRID) [PMID 28514442, 33961781]; FBXW8 (BioGRID) [PMID 21572988]; FCGRT (BioGRID) [PMID 33961781]; FEM1B (IntAct/BioGRID) [PMID 28514442, 33961781]; FLOT2 (BioGRID) [PMID 34079125]; FNDC3A (BioGRID) [PMID 34079125]; GALK1 (BioGRID) [PMID 33961781]; GCC2 (BioGRID) [PMID 34079125]; GOLGA2 (IntAct/BioGRID/HPRD) [PMID 9628863, 10487747, 11285137, 11739401, 11739402, 11781572 and 3 more]; GOLGA3 (BioGRID) [PMID 34079125]; GOLGA5 (BioGRID) [PMID 34079125]; GOLGB1 (BioGRID) [PMID 34079125]; GORASP2 (BioGRID) [PMID 34079125]; GUCD1 (IntAct/BioGRID) [PMID 28514442, 33961781]; HARS2 (IntAct/BioGRID) [PMID 28514442, 33961781]; HIPK3 (IntAct/BioGRID/HPRD) [PMID 15231748]; HNRNPH1 (BioGRID) [PMID 26760575]; HSPD1 (IntAct/BioGRID) [PMID 28514442, 33961781]; IGF2R (BioGRID) [PMID 34079125]; INTS4 (IntAct/BioGRID) [PMID 28514442, 33961781]; KCNE3 (BioGRID) [PMID 33961781]; KIF14 (BioGRID) [PMID 34079125].
GORASP1 interacts with KIF15 (BioGRID) [PMID 34079125]; LONRF1 (IntAct/BioGRID) [PMID 25416956, 32296183]; LRRC59 (BioGRID) [PMID 34079125]; MAPK6 (IntAct/BioGRID) [PMID 21900206]; MON2 (BioGRID) [PMID 34079125]; MT-CO2 (BioGRID) [PMID 33961781]; NEFL (IntAct/BioGRID) [PMID 26871637]; NGEF (BioGRID) [PMID 33961781]; NIF3L1 (IntAct/BioGRID) [PMID 28514442, 33961781]; NXN (IntAct/BioGRID) [PMID 28514442]; PDXDC1 (BioGRID) [PMID 34079125]; PLK1 (BioGRID/HPRD) [PMID 11447294, 15678101, 20937827]; PPP6R2 (IntAct/BioGRID) [PMID 28514442, 33961781]; PRKD2 (IntAct/BioGRID) [PMID 15231748]; PRORP (IntAct/BioGRID) [PMID 28514442, 33961781]; RAB1A (HPRD) [PMID 11285137]; RHPN1 (IntAct/BioGRID) [PMID 28514442, 33961781]; RPS6KA1 (BioGRID) [PMID 30726710]; RTCA (IntAct/BioGRID) [PMID 28514442, 33961781]; RUFY1 (BioGRID) [PMID 34079125]; SCRN1 (IntAct/BioGRID) [PMID 25416956, 32296183]; SCYL2 (BioGRID) [PMID 34079125]; SEC23IP (BioGRID) [PMID 34079125]; SEC31A (BioGRID) [PMID 33961781]; SLC15A4 (IntAct/BioGRID) [PMID 28514442, 33961781].
GORASP1 interacts with SLC30A6 (BioGRID) [PMID 34079125]; SLX4IP (IntAct/BioGRID) [PMID 28514442, 33961781]; SMCR8 (BioGRID) [PMID 34079125]; SND1 (BioGRID) [PMID 34079125]; SNX6 (BioGRID) [PMID 34079125]; STIM1 (BioGRID) [PMID 34079125]; STK25 (IntAct/BioGRID) [PMID 26186194, 28514442, 33961781]; STX12 (IntAct/BioGRID) [PMID 26186194, 28514442, 33961781]; STX5 (BioGRID) [PMID 34079125]; STX7 (IntAct/BioGRID) [PMID 26186194, 28514442, 33961781]; TDP2 (IntAct/BioGRID) [PMID 28514442, 33961781]; TES (IntAct/BioGRID) [PMID 28514442, 33961781, 34079125]; TEX35 (IntAct/BioGRID) [PMID 26186194, 28514442, 33961781]; TGFA (BioGRID/HPRD) [PMID 11739402]; TMED10 (HPRD) [PMID 11739402]; TMED2 (BioGRID/HPRD) [PMID 11739402]; TMED3 (BioGRID) [PMID 11739402]; TMED7 (BioGRID) [PMID 33961781]; TMF1 (BioGRID) [PMID 34079125]; TMTC4 (IntAct/BioGRID) [PMID 28514442, 33961781]; TPRKB (IntAct/BioGRID) [PMID 28514442, 33961781]; TRAF4 (IntAct/BioGRID) [PMID 32296183]; TRIP11 (BioGRID) [PMID 34079125]; USO1 (BioGRID/HPRD) [PMID 9628863, 34079125]; USP12 (IntAct/BioGRID) [PMID 28514442, 33961781].
GORASP1 interacts with USP46 (IntAct/BioGRID) [PMID 28514442, 33961781]; WDR48 (BioGRID) [PMID 33961781]; WWOX (IntAct/BioGRID) [PMID 28514442, 33961781]; XPO1 (BioGRID) [PMID 26673895]; YIPF3 (BioGRID) [PMID 21757827].
GORASP1 is in a complex with GOLGA2 (IntAct/CORUM) [PMID 14681455, 16489344, 26363069, 29225785].